# panuveitis

Organism: Homo sapiens
Source: Alliance of Genome Resources disease annotations
Evidence codes: IAGP association of genotype and phenotype; IEA electronic annotation

An uveitis that is characterized by inflammation of all layers of the uvea (middle layer) of the eye, which includes the iris, ciliary body, and choroid.

Associated genes (3):
- CFH (complement factor H): implicated, IAGP PMID:23497844
- IFNG (interferon gamma): marker via orthology, IEA based on Ifng (Rno)
- IL10 (interleukin 10): implicated, IAGP PMID:21357402

Further genes annotated to more specific terms (76):
- ABCB1 (ATP binding cassette subfamily B member 1)
- ACE (angiotensin I converting enzyme)
- ADIPOQ (adiponectin, C1Q and collagen domain containing)
- AKR1B1 (aldo-keto reductase family 1 member B)
- C3 (complement C3)
- CAT (catalase)
- CCL18 (C-C motif chemokine ligand 18)
- CCL2 (C-C motif chemokine ligand 2)
- CCL3 (C-C motif chemokine ligand 3)
- CCL3L1 (C-C motif chemokine ligand 3 like 1)
- CCL3L3 (C-C motif chemokine ligand 3 like 3)
- CCL5 (C-C motif chemokine ligand 5)
- CCR1 (C-C motif chemokine receptor 1)
- CCR2 (C-C motif chemokine receptor 2)
- CCR5 (C-C motif chemokine receptor 5)
- CD40LG (CD40 ligand)
- CD59 (CD59 molecule (CD59 blood group))
- CFB (complement factor B)
- COL2A1 (collagen type II alpha 1 chain)
- CPB2 (carboxypeptidase B2)
- CRP (C-reactive protein)
- CTLA4 (cytotoxic T-lymphocyte associated protein 4)
- CXCL8 (C-X-C motif chemokine ligand 8)
- CYP1A1 (cytochrome P450 family 1 subfamily A member 1)
- DHCR7 (7-dehydrocholesterol reductase)
- EDN1 (endothelin 1)
- FAS (Fas cell surface death receptor)
- FCGR3A (Fc gamma receptor IIIa)
- FUT2 (fucosyltransferase 2 (H blood group))
- HLA-B (major histocompatibility complex, class I, B)
- HLA-DQB1 (major histocompatibility complex, class II, DQ beta 1)
- HLA-DRB1 (major histocompatibility complex, class II, DR beta 1)
- HMOX1 (heme oxygenase 1)
- ICAM1 (intercellular adhesion molecule 1)
- IKBKG (inhibitor of nuclear factor kappa B kinase regulatory subunit gamma)
- IL17A (interleukin 17A)
- IL18 (interleukin 18)
- IL1A (interleukin 1 alpha)
- IL1B (interleukin 1 beta)
- IL1RN (interleukin 1 receptor antagonist)
- IL2 (interleukin 2)
- IL21R (interleukin 21 receptor)
- IL23R (interleukin 23 receptor)
- IL4 (interleukin 4)
- IL6 (interleukin 6)
- IRF8 (interferon regulatory factor 8)
- ITGA2 (integrin subunit alpha 2)
- ITGAM (integrin subunit alpha M)
- MBL2 (mannose binding lectin 2)
- MIR155 (microRNA 155)
- MMP2 (matrix metallopeptidase 2)
- MMP9 (matrix metallopeptidase 9)
- NAT2 (N-acetyltransferase 2)
- NOD2 (nucleotide binding oligomerization domain containing 2)
- NOS2 (nitric oxide synthase 2)
- NOS3 (nitric oxide synthase 3)
- PON1 (paraoxonase 1)
- PROZ (protein Z, vitamin K dependent plasma glycoprotein)
- PTPN22 (protein tyrosine phosphatase non-receptor type 22)
- SERPINE1 (serpin family E member 1)
- SERPINF1 (serpin family F member 1)
- SLC11A1 (solute carrier family 11 member 1)
- SOD1 (superoxide dismutase 1)
- STAT3 (signal transducer and activator of transcription 3)
- STAT4 (signal transducer and activator of transcription 4)
- TGFB1 (transforming growth factor beta 1)
- THBD (thrombomodulin)
- TLR2 (toll like receptor 2)
- TLR3 (toll like receptor 3)
- TLR4 (toll like receptor 4)
- TNF (tumor necrosis factor)
- TNFRSF1A (TNF receptor superfamily member 1A)
- VDR (vitamin D receptor)
- VEGFA (vascular endothelial growth factor A)
- VIM (vimentin)
- VWF (von Willebrand factor)

Identifier: DOID:12030
Synonyms: diffuse uveitis
Parent terms: is a uveitis
Child terms with annotated genes: sympathetic ophthalmia (1); posterior uveitis (10); anterior uveitis (75)
